Organism: Aspergillus nidulans FGSC A4
Source: Gene Ontology annotations
Aspect: cellular component
Evidence codes: IBA biological aspect of ancestor

Genes annotated directly (1):
- ANIA_05516 (putative meiosis specific protein Hop1): is active in, IBA

GO term: synaptonemal complex
A proteinaceous scaffold found between homologous chromosomes during meiosis. It consists of 2 lateral elements and a central element, all running parallel to each other. Transverse filaments connect the lateral elements to the central element.
Identifier: GO:0000795
Parent terms: is a synaptonemal structure
